Organism: Rattus norvegicus
Source: miEAA, miRWalk GO mature

microRNAs (1):
rno-miR-9a-5p

microRNA set: GO0009653 anatomical structure morphogenesis
